Compounds and their targets, DrugCentral
Organism: Mus musculus

montelukast: Gpr17 (antagonist; pIC50 7.21; gpcr)
cangrelor: Gpr17 (antagonist; pIC50 8.92; gpcr)
cromoglicic acid: Gpr35 (pEC50 5.32; gpcr)
dactinomycin: Grb2 (pIC50 5.3; cytosolic other)
glutamic acid: Grm8 (pEC50 7.66; gpcr)
mesalazine: Hao1 (pIC50 5.11; enzyme)
nicotinic acid: Hcar2 (pIC50 6.85; gpcr)
clonidine: Hcn1 (blocker; pIC50 4.4; ion channel); Hcn2 (blocker; pIC50 5.1; ion channel); Hcn4 (blocker; pIC50 5; ion channel)
propofol: Hcn1 (blocker; pIC50 5.2; ion channel)
ivabradine: Hcn1 (pEC50 5.35; ion channel); Hcn2 (pEC50 5.34; ion channel)
suvorexant: Hcrtr2 (pKi 8.06; gpcr); Hcrtr1 (pKi 8.77; gpcr)
vorinostat: Hdac1 (pIC50 6.95; enzyme); Lta4h (pIC50 5.21; enzyme)
romidepsin: Hdac6 (pIC50 6.41; enzyme)
lovastatin: Hmgcr (pIC50 7.57; enzyme)
histamine: Hrh3 (pKi 7.17; gpcr); Hrh4 (pKi 7.1; gpcr)
pitolisant: Hrh3 (pKi 7.85; gpcr)
carbenoxolone: Hsd11b1 (pIC50 6.97; enzyme); Hsd11b2 (pIC50 7.09; enzyme)
glycyrrhizic acid: Hsd11b1 (pIC50 8.52; enzyme)
enoxolone: Hsd11b1 (pIC50 8.7; enzyme); Glo1 (pKi 6.54; enzyme)
sumatriptan: Htr1a (pIC50 6.35; gpcr); Htr5a (agonist; pKi 4.8; gpcr)
ifenprodil: Htr1a (pIC50 6.62; gpcr)
iloperidone: Htr1a (pIC50 6.68; gpcr); Drd1 (pIC50 6.12; gpcr)
tubocurarine: Htr3a (antagonist; pKi 7.1; ion channel)
picrotoxin: Htr3a (blocker; pIC50 4.5; ion channel)
ondansetron: Htr3a (pKi 7.92; ion channel); Htr3b (pKi 7.92; ion channel)
cisapride: Htr7 (agonist; pKi 5.8; gpcr); Htr4 (agonist; pKi 7.5; gpcr)
chlorpromazine: Htr7 (antagonist; pKi 5.3; gpcr); Prnp (pEC50 5.7; unclassified)
buspirone: Htr7 (antagonist; pKi 6.4; gpcr)
ketanserin: Htr7 (antagonist; pKi 6.4; gpcr); Htr1b (antagonist; pKi 8.3; gpcr); Slc18a2 (pIC50 7; transporter)
amitriptyline: Htr7 (antagonist; pKi 6.4; gpcr); Kcnj6 (blocker; pIC50 4; ion channel)
metergoline: Htr7 (antagonist; pKi 7.5; gpcr)
methysergide: Htr7 (antagonist; pKi 7.9; gpcr); Htr5a (antagonist; pKi 7.2; gpcr)
dihydroergocryptine: Htr7 (antagonist; pKi 7; gpcr)
pantoprazole: Ido2 (pIC50 4.9; enzyme)
lansoprazole: Ido2 (pIC50 5.09; enzyme); Ido1 (pIC50 4.03; enzyme)
econazole: Ido2 (pIC50 5.12; enzyme); Ido1 (pIC50 4.95; enzyme)
miconazole: Ido2 (pIC50 5.17; enzyme); Ido1 (pIC50 4.75; enzyme)
clotrimazole: Ido2 (pIC50 5.23; enzyme); Ido1 (pIC50 4.29; enzyme)
sildenafil: Ido2 (pIC50 5.35; enzyme)
troglitazone: Ido2 (pIC50 5.35; enzyme); Ido1 (pIC50 4.21; enzyme); Alox15 (pIC50 4.7; enzyme)
